Organism: Mus musculus
Source: MSigDB 2026.2.Mm, GO biological process

Members (1447):
Srpk2, Gm23538, Gm23258, Rbm5, Gm22155, Usp4, Gm26176, Gm25052, Gm23453, Gm22805, Arglu1, Gm26245, Gm22618, Gm25475, Gm26359, Gm23805, Cdk13, Gm23494, Gm25619, Gm25811, Gm24449, Gm24198, Gm26105, Srrm2, Gm24056,
Gm23148, H1f3, Ddx42, Clp1, Gm25338, Gm24686, Gm22452, Nup98, Gm23721, Gm25899, Plrg1, Gm25269, Gm26187, Mfap1a, Gm24678, Prpf40b, Rbm39, Gm23535, Gm25814, Gm25968, Gm25326, Rbm42, Gm26020, Gm23434, Gm25104,
Gm22513, Pcbp4, Wtap, Gm23452, Gm23570, Gm22645, Myod1, Angel2, Gm26335, Nxf3, Gm26038, Gm23032, Gm23293, Gm26203, Rbpms, Gm22769, Gm24319, Celf4, Luc7l, Gm25579, Gm23423, Gm24861, Puf60, Gm22054, Gm26328,
Cwc22rt3, Gm26204, Gm24525, Prpf31, Gm26478, Gm24116, Gm24846, Rtcb, Gm23429, Gm22960, Gm22248, Gm26424, Prpf18, Gm25284, Gm22783, Gm24445, Prpf19, Gm22061, Gm23958, Naa12, Snrpb2, Gm26314, Gm25414, Rbmy, Gm23712,
Gm22260, Gm22148, Gm25596, Gm22606, Gm24234, Snrnp70, Gm25450, Gm25926, Wbp4, Gm24374, Rnmt, Gm24267, Kat8, Gm26244, Gm25740, Gemin8, Gm25598, Zmat2, Cdk9, Gm25416, Gm25599, Gm23169, Nxf7, Gm22971, Cstf2t,
Gm24697, Gm23845, Ptbp2, Gm23792, Gm24707, Rbmx2, Gm25622, Smndc1, Gm24461, Hnrnpa3, Gm23194, Gm23345, Psip1, Gm25131, Lsm8, Gm26279, Gm25538, Ddx39a, Gm22302, Gemin4, Tial1, Gpatch8, Gm23518, Gm23848, Gm25644,
Gm25623, Khdrbs3, Khdrbs2, Gm25061, Gm22747, Eif1, Gm24737, Gm24569, Gm23625, Gm23355, Yju2, Gm24763, Gm24521, Gm22454, Thumpd2, Gm23517, Gm22591, Bcas2, Aqr, Gm24126, Gm25521, Gm25494, Gm25101, Srrm4, Gm26111,
Nsun2, Gm26420, Ddx17, Gm25130, Gm25217, Gm24527, Gm23850, Gm23216, Gm25337, Gm22766, Gm22738, Gm22572, H2ab1, Gm23793, Gm22764, Snrnp25, Acin1, Ccnb1, Gm25783, Prpf3, Gemin5, Gm24168, Gm22491, Gm23151, Dyrk1a,
Gm25634, Gm24611, Gm25102, Gm23312, Gm25682, Gm25384, Gm22087, Zfp64, Gm22654, Chd8, Slc39a5, Fip1l1, Gm24666, Gm24897, Gm22826, Gm22818, Gm24304, Rnu12, Iws1, Gm23515, Gm25045, Gm22421, Gm24928, Gm23690, Gm24546,
Gm25514, Gm24415, Ess2, Gm26312, Gm23294, Gm23407, Gm24097, Scaf8, Gm24612, Gm24149, Gm24129, Gm24708, Myg1, Tent2, Gm26227, Gm25202, Snrpd1, Gm24547, H1f2, Gm24430, Gm22628, Gm23648, Gm25982, Gm26061, Gm24502,
Gm26065, Gm24851, Prpf39, Gm24848, Gm22829, Gm22079, Gm26446, Gm25199, Gm26127, Gm22082, Snrpf, Gm25453, Gm24833, Gm25810, Gm24251, Thrap3, Gm24381, Gm22675, Gm23241, Smu1, Yju2b, Gm22129, Gm25253, Dbr1, Gm26057,
Gm25321, Gm26255, Gm23926, Sf3a1, Gm24457, Gm22056, Gm22746, Gm22542, Gm23021, Gm22333, Gm22534, Gm25020, Gm24285, Gm23730, Fbxo24, Gm23124, Gm23405, Gm25681, Gm24035, Gm25705, Gm23942, Gm22157, Gm22713, Gm25516, Gm23113,
Rbm8a, Gm22279, Gm26133, Gm23735, Gm22021, Gm22686, Gm23463, Gm23097, Gm23585, Gm23248, Gm23714, Gm25785, Trmt6, Bud13, Gm23226, Gm25768, Rbm25, Gm26449, Rbmxl1, Gm24192, Gm25985, Gm26108, Gm25565, Gm26002, Gm23287,
Gm23054, Gm25401, Gm22443, Srsf2, Gm25796, Gm23331, Gm25739, Gm26107, Gm22557, Gm24887, Bud31, Gm24725, Gm22656, Thoc2l, Srsf6, Gm23035, Arb2a, Cwf19l2, Gm22479, Snu13, Gm25039, Gm25875, Gm22779, Ppil1, Gm24921,
Gm24223, Cwf19l1, Gm24141, Eif4a3l2, Gm23691, Gm23264, Gm23645, Gm25581, Gm22221, Gm22245, Hnrnpu, Hmx2, Gm22361, Gm24875, Cpeb1, Setx, Gm22350, Gm24043, Prpf4b, Gm23140, Gm22265, Gm25328, Gm22472, Hnrnpk, Gm22090,
Wdr33, Gm23507, Gm25549, Gm26454, Zfp36l1, Eif4a3l1, Gm24392, Gm23940, Cdc5lrt9, Gm22549, Tia1, Gm25577, Mettl14, Gm23966, Gm25630, Gm22576, Upf3b, Gm25147, Gm22378, Rbm48, Rest, Gm23354, Gm26331, Gm22005, Gm24878,
Gm25898, Cbll1, Gm22935, Gm24409, Gm22951, Sugp1, Gm23676, Ern2, Gm25078, Cdc5lrt8, Paxbp1, Gm24423, Gm26473, Gm24695, Gm22305, Gm23247, Gpatch1, Gm26138, Slbp, Gm23298, Ythdc1, Gm22070, Rsrc1, Gm23002, Gm25879,
Gm24630, Gm22970, Gm25633, Gm22507, Gm22827, Sf3b1, Gm24207, Gm23467, Tent4b, Cpsf1, Gm24464, Gm23058, Gm26177, Gm26371, Gm25525, Gm26017, Gm22444, Gm23441, Gm23977, Gm22165, Gm22220, Gm23093, Gm24004, Gm24152, Gm22287,
Lsm10, Gm22685, Obi1, Gm22458, Gm23042, Wdr77, Gm25411, Gm22281, Gm23975, Xab2, Gm22057, Gm23206, Gm24614, Gm23656, Rbm4, Gm25813, Gm25781, Magoh, Gm22127, Scnm1, Gm22085, Gm24481, Gm24905, Gm22031, Gm25629,
Rngtt, Gm25279, Ptcd2, Gm22929, Gm22945, Gm25541, Khdrbs1, Gm22286, Gm24621, Sympk, Gm22249, Gm23003, Srsf4, Gm25207, Gm26327, Zc3h14, Gm24410, Lsm7, Gm23725, Gm23838, Gm22623, Adarb1, Gm25115, Gm26437, Gm25831,
Ilf3, Gm24263, Gm22977, Gm23137, Gm25354, Gm26430, Gm25141, Gm23104, Gm24750, Gm26071, Gm22950, Gm24667, Gm26072, Gm25201, Rbm15, Gm22446, Gm23038, Gm25160, Gm25699, Gm24735, Gm24929, Gm24261, Gm23142, Gm24940, Gm24922,
Gm23947, Gm26122, Cmtr2, Gm23981, Gm24340, Gm22392, Gm25294, Scaf1, Gm25589, Slirp, Gm25815, Gm25578, Gm22716, Gm22809, Gm25135, Gm26479, Gm22597, Gm26126, Gm25260, Gm22283, Gm23655, Gm25560, Gm23731, Gm25728, Gm24536,
Srsf5, Gm25572, Sf1, Cpsf7, Gm23239, Nova2, Gm22979, Gm22965, Gm24593, Gm22845, Gm22308, Ints15, Mettl3, Gm25696, Gm26373, Gm25964, Gm22067, Gm23470, Rnps1, U2af1l4, Rbm47, Gm23435, Gm23376, Dcps, Gm25143,
Gm25522, Gm25132, Gm24296, Gm23941, Gm22450, Gm22236, Gm25897, Gm23509, Gm23044, Gm22593, Gm23207, Ahcyl1, Gm22543, Gm23447, Bclaf3, Gm22089, Gm23219, Gm22062, Gm22208, Gm25755, Gm25473, Srsf10, Gm26214, Gm23041, Papola,
Ctnnbl1, Gm24456, Rbm15b, Cpsf4, Gm25489, Thoc2, Tssc4, Prpf38a, Gm25425, Snrpd2, Gm25163, Sde2, Gm22306, Gm25006, Gm25137, Gm22263, Gm23686, Nudt21, Gm25886, Gemin2, Gm23303, Gm24400, Gm25873, Gm25184, Gm22042,
Gm22139, Gm26206, Gm22364, Gm25080, Rbm14, Tra2b, Gm24465, Gm24754, Ddx39b, Gm22699, Clns1a, Gm22638, Gm22113, Rbfox1, Rbm24, Gm23623, Gm25730, Esrp1, Cpsf3, Gm22301, Gm23000, Gm25881, Gm23196, Gm22004, Gm23229,
Sart3, Hnrnpm, Hnrnpa1, Gm22995, Gm25799, Gm26253, Gm23502, Gm23649, Gm26062, Gm25390, Gm23316, Gm24775, Gm24086, Gm24892, Snrnp35, Gm24764, Gm22317, Snw1, Gm24537, Pqbp1, Gm23099, Zbtb8os, Gm26439, Gm23231, Gm26091,
Gm23614, Rnu5g, Gm23080, Gm24965, Gm23744, Mfap1b, Gm24671, Gm25007, Gm24947, Gm22550, Gm25140, Gm23464, Gm22294, Prdx6, Gm23895, Gm23815, Gm23100, Gm22055, Lsm6, Gm24535, Gm23678, Sf3b3, Gm24128, Coil, Gm22044,
Gm26256, Gm22978, Sf3a3, Gm23205, Gm24668, Gm23790, Scaf11, Gm22140, Gm26046, Gm23125, Hdac7, Gm23111, Gm25464, Gm23754, Tbrg4, Gm26076, Gm25259, Gm26375, Gm25482, Gm25851, Gm23350, Gm24254, Gm25412, Gm25812, Gm24384,
Gm22658, Rbmyf1, Gm22169, Gm27449, Gm26063, Gm24292, Cdc73, Celf6, Gm24508, Snrpb, Gm22351, Gm22451, Gm25987, Dhx8, Gm24459, Gm22359, Gm24661, Gm23503, Gm22509, Dhx36, Gm25186, Mblac1, Celf2, Gm23461, Gm23448,
Gm26099, Gm23858, Gm25887, Lmntd2, Gm24468, Gm25177, Gm26442, Gm25289, Gm23422, Gm23664, Gm25457, Gm22114, Gm22474, Rnpc3, Gm22984, Lsm2, Gm23322, Gm26143, Gm26501, Gm22106, Gm23727, Srsf1, Gm23109, Gm22045, Gm24499,
Gm24655, Gm23101, Cmtr1, Ccdc12, Gm22621, Gm25308, Gm25827, Gm24919, Gm14010, Gm24414, Gm24291, Gm22608, Gm25008, Gm22019, Pcif1, Zrsr2, Gm23540, Gm25380, Tfip11, Gm22078, Gm25124, Ddx43, Gm23741, Gm23050, Gm25903,
Gm22753, Gm22116, Gm24274, Gm22739, Gm26166, Gm23369, Gm23238, Gm26325, Gm25245, Rbm11, Angel1, Gm26049, Rbm7, Gm23856, Gm23887, Gm23040, Htatsf1, Gm25323, Ern1, Gm23814, C1qbp, Gm24356, Sf3b5, Gm23269, Phrf1,
Gm22335, Tcerg1, Gm26178, Gm22177, Gm22307, Gm23031, Gm25280, Prmt9, Cactin, Banp, Celf5, Gm26131, U2af1, Cpsf4l, Gm22418, Gm26249, Mbnl1, Gm24704, Nsrp1, Gm24870, Gm25652, Gm22523, Ncl, Gm22883, Gm22681,
Gm22866, Gm24674, Gm23103, Gm26000, Ncbp1, Gm24041, Gm26361, Gm24490, Cpsf6, Rprd2, Ubl5, Gm23039, Gm23244, Gm23460, Gm24691, Gm23794, Gm22969, Gm22958, Gm25204, Gm23336, Cdc5l, Wdr83, Rnu11, Gm23199, Prkaca,
Dazap1, Gm26316, Upf3a, Gm23627, Gm24018, Sap18, Gm24032, Gm24145, H2ab3, Gm25518, Gm22973, Slu7, Gm22381, Gm23249, Gm26228, Gm23733, Gm26125, Gm24831, Marveld3, Gm22887, Gm25834, Gm25014, Hnrnpl, Srrm1, Gm22997,
Gm25609, Gm25258, Gm25513, Gm25309, Gm22808, Gm23056, Gm26500, Gm23013, Gm26110, Gm23567, Gm24150, Gm23143, Gm23680, Gm23428, Gm23185, Gm23847, Pcf11, Cstf2, Gm24538, Trmt10c, Nova1, Gm24522, Pabpc2, Gm23932, Gm25004,
Gm22885, Gm24631, Gm24977, Gm25798, Gm23059, Gm25512, Crnkl1, Gm24037, Gm24565, Fra10ac1, Gm25794, Gm22578, Gm25924, Dnajc17, Cstf1, Gm22126, Gm24624, Rbm41, Cenatac, Gm26101, Gm25327, Gm24378, Gm23421, Hnrnpc, Gm24796,
Gm26181, Gm25047, Gm22251, Plcb1, Gm24046, Gm24142, Gm22073, Srsf7, Gm23520, Gm24407, Gm26257, Gm26435, Gm24164, Gm22911, Gm22122, Zc3h13, Prmt5, Snrpn, Gm23337, Gm25995, Gm22423, Gm24839, Gm22456, Sfswap, Gm25600,
Rbfox3, Zfp830, Gm22321, Rbpms2, Gm26369, Gm26378, Gm26129, Gm23095, Gm22069, Gm26285, Gm23102, Gm24762, Gm24927, Lsm11, Rbmyf6, Gm26357, Gm25703, Gm22974, Gm24200, Leo1, Gm24491, Adam3, Gm24136, Gm22296, Gm23738,
Akap8l, Gm23057, Luc7l2, Prpf6, Gm24030, Npm1, Gm23497, Gm25099, Gm24405, Gm24669, Rnf113a1, Gm23955, Gm25818, Gm25023, Gm25005, Gm26497, Ddx23, Dhx40, Srpk3, Srsf12, Gm22956, Gm22810, Gm26226, Gm23458, Gm23796,
Gm25515, Gm22828, Gm24716, Ssu72, Luc7l3, Phf5a, Gm23510, Gm24840, Gm25628, Cdc40, Gm24552, Gm24435, Thoc7, Gm25938, Ptbp1, Esrp2, Gm24592, Virma, Gm24446, Gm25421, Gm25704, Gm22740, Gm24178, Sf3a2, Gm23116,
Gm25935, Snrpc, Safb, Gm26402, Snrpa1, Cwc22, Gm26505, Gm22868, Gm25784, Rbm20, Gm26207, Ptbp3, Gm24038, Gm24871, Gm23349, Gm23970, Gm24582, Sf3b4, Fmr1, Rbmxl2, Gm24437, Magohb, Gm23308, Casc3, Gm24382,
Gm25793, Gm25805, Gm25895, Gm22215, Gm25112, Rbm22, Gm25431, Ppie, Gm23677, Gm23302, Snrnp200, Gm23980, Rbfox2, Gcfc2, Zfp473, Gm24836, Gm23819, Zcrb1, Gm24797, Gm25312, Gm22259, Gm23412, Smn1, Gm23242, Strap,
Gm24651, Gm26104, Rbm44, Pcbp1, Gm26056, Rprd1b, Gm23579, Rbm17, Gm24524, Gm22297, Gm25524, Hnrnpll, Clasrp, Gm24968, Trmt61a, Gm23661, Gm22605, Cd2bp2, Gm23516, Sfpq, Zbtb7a, Lsm3, Gm24867, Gm23445, Prdx6b,
Gm25650, Khdc4, Gm22749, Gm26007, Gm25792, Gm25618, Gm23788, Gm25797, Gm25806, Gm24623, Gm23817, Gm26164, Gm25054, Gm25637, Gm25481, Gm24202, Cirbp, Gm23410, Rsrp1, Gm25332, Gm24218, Gm25930, Ddx46, Gm26485, Gm26066,
Gm25558, Gm24256, Gm25106, Snrpd3, Rbm10, Gm24863, Gm25819, Dhx38, Gm26128, Gm26055, Gm25587, Gm23610, Gm23459, Gm23431, Larp7, Gm25657, Gm26146, Gm25024, Hnrnpul2, Gm22476, Gm22880, BC005624, Gm22264, Gm26189, Rbm6,
Alkbh5, Gm24121, Gm23191, Gm24311, Gm26271, Sap30bp, Gm25542, Gm24856, Gm23186, Gm23378, Gm23326, Ccnl2, Cdk11b, Gm23096, Gm23210, Gm24924, Srsf3, Mbnl2, Akr1c6, Sf3b2, Gm24925, Lsm4, Gm26239, Isy1, Gm23924,
Gm24890, Gm22975, Gm23511, Gm23907, Gm22448, Gm23628, Prpf38b, Gm24596, Gm24504, Gm26441, Gm22633, Gm24676, Gm25097, Rprd1a, Gm24316, Gm23462, Gm22365, Gm25918, Ccnl1, Gm23117, Aar2, Gm25360, Gm23118, Ddx41, Tdrd6,
Snip1, Gm23144, Mettl16, Eftud2, Gm22060, Gm24448, Gm25335, Gm24259, Gm22105, Cpsf2, Gm25126, Gm25626, Rbbp6, Gemin7, Gm25313, Gm24626, Prpf4, Upf1, Gm22540, Celf1, Ncbp2, Gm23402, Gm23485, Gm25268, Gm24317,
Txnl4b, Gm24185, Gm22336, Gm23851, Gm26150, Hnrnpul1, Gm25179, Gm24497, Gm26159, Gm23275, Gm24182, Usp39, Gm24099, Nol3, Cwc15, Gm23214, Gm25563, Gm24492, Ramac, Cwc25, Gm25801, Dhx16, Gm23864, Cstf3, Gm26263,
Gm22145, Lsm5, Eif4a3, Gm26411, Ddx5, Gm22733, Gm26044, Rps6kb1, Gm25670, Gm25270, Hspa8, Gm24917, Gm23203, Ik, Usp49, Nxf2, Gm24388, Gm22583, Zc3h3, Gm22720, Gm23138, Tut1, Gm26008, Gm23901, Gm24622,
Gm22043, Gm25684, Gm24002, Gm22063, Gm26425, Gm24003, Gm24635, Gm23692, Gm23641, Gm23622, Gm22345, Gm24399, Gm26240, Gm22663, Gm22502, Gm25257, Gm26022, Gm24526, Gm23379, Tra2a, Gm25142, Gm23483, Gm7324, Gm24268, Gm25552,
U2af2, Gm23523, Gm25929, Gm26487, Snrpe, Exosc10, Gm23330, Gm23025, Zcchc8, Gm24901, Gm24805, Gm22013, Gm25867, Gm24765, Srpk1, Gm23506, Srsf9, Gm25189, Gm25672, Gm24162, Qki, Gm25362, Gm23341, Gm24283, Gm25134,
Gm23879, Gm24517, Gm22212, Gm25176, Gm23972, Gm26180, Gm22503, Gm26064, Gm25364, Gm25235, Gm24265, Gm26468, Rbmx, Gm23928, Gm26264, Gemin6, Gm22107, Rnf113a2, Rbm4b, Gm26139, Paf1, Snrpg, Gm23230, Ddx20, Gm23889,
Rbm3, Jmjd6, Prpf40a, Gm26084, Gm24204, Gpkow, Gm22229, Gm23737, Gm23240, Gm24788, Scaf4, Gm26011, Gm23260, Gm25828, Gm25721, Gm24817, Gm22886, Gm25698, Gm22290, Gm25939, Gm24144, Gm22500, Gm24042, Gm22741, Gm24131,
Gm23629, Son, Gm25322, Gm22573, Gm22575, Gm23055, Gm24646, Rnasel, Gm23390, Gm23545, Rbmyf9, Gm24701, Gm22577, Gm26254, Gm22847, Hnrnpa2b1, Gm25627, Gm23573, Gm24393, Pabpn1, Prpf8, Gm22708, Gm22226, Mtpap, Gm22985,
Gm25718, Sf3b6, Gm25716, Gm25205, Gm26054, Gm26403, Dhx9, Gm24211, Gm22717, Gm25937, Gm25081, Gm24036, Snrpa, Syf2, Gm26121, Gm23167, Celf3, Sart1, Gm23846, Prmt7, Gm23318, Gm23022

Set: GOBP_MRNA_PROCESSING
mRNA processing
Exact source: GO:0006397
